Pathway: Inositol Metabolism
Species: Mus musculus
Database: SMPDB, Enrichment Map gene sets
Identifier: SMP0087396
Note: members projected from human orthologs

Genes (17):
- Sacm1l (SAC1 suppressor of actin mutations 1-like (yeast))
- Inpp4a (inositol polyphosphate-4-phosphatase, type I)
- Inpp1 (inositol polyphosphate-1-phosphatase)
- Plcb4 (phospholipase C, beta 4)
- Impa1 (inositol (myo)-1(or 4)-monophosphatase 1)
- Itpka (inositol 1,4,5-trisphosphate 3-kinase A)
- Pik3r4 (phosphoinositide-3-kinase regulatory subunit 4)
- Pikfyve (phosphoinositide kinase, FYVE type zinc finger containing)
- Ipmk (inositol polyphosphate multikinase)
- Becn1 (beclin 1, autophagy related)
- Ptpmt1 (protein tyrosine phosphatase, mitochondrial 1)
- Pi4ka (phosphatidylinositol 4-kinase alpha)
- Mtor (mechanistic target of rapamycin kinase)
- Isyna1 (myo-inositol 1-phosphate synthase A1)
- Miox (myo-inositol oxygenase)
- Pik3cb (phosphatidylinositol-4,5-bisphosphate 3-kinase catalytic subunit beta)
- Vac14 (Vac14 homolog (S. cerevisiae))
